PMC2394752__F4
Homo sapiens, Harmonizome dataset PFOCR Pathway Figure Associations 2024

Contextual organization of the NFKB positive modulators (Pathway Figure Optical Character Recognition, )

Study: PMC2394752
Link: https://pfocr.wikipathways.org/figures/PMC2394752__F4.html
Set type: pathway
Association: protein-pathway associations extracted from figures in published literature
Measurement: association by literature curation

Genes (77):
MASTL, RELB, C10orf88, RRAS, BIRC2, MAP3K14, GNA15, TULP3, TNFRSF11A, ADAR, TRAPPC1, PLEKHB1, TRAF2, TNFRSF25, RELA, TRA, DUT, TNFRSF12A, TROAP, KLHL12, EGR2, TRIM22, NUTF2, GJB6, NET1,
MAP3K7, B3GALT4, PYCARD, SNX17, RAN, SLC7A10, CAMK2D, ACADVL, PLK2, CYBB, OPHN1, ATP2A2, SSBP2, GDA, FADD, PLEKHF1, GPR108, TNF, TLR2, IKBKB, TAB2, VPS52, GPD1, RBM6, TNFRSF1A,
CCNL2, TYRO3, SLC19A2, SLC22A7, ST13, PLEK2, PHYH, TNFSF10, LTA, TNFRSF10A, SNX16, MBD2, PAK4, IKBKG, TM7SF2, CLDN12, ZNF443, TNFRSF10B, HSBP1, TNFRSF1B, MLX, KCNIP4, FGD3, CD40, CCL22,
PPOX, TIRAP
